MP_ABNORMAL_SERINE_LEVEL
Mus musculus, MSigDB 2026.2.Mm, Mammalian Phenotype Ontology

anomaly in the amount of serine, 2-amino-3-hydroxypropanoic acid, a non-essential alpha-amino acid that is alanine substituted at position 3 by a hydroxy group; serine participates in the biosynthesis of purines and pyrimidines, is the precursor to glycine and cysteine and to numerous metabolites including sphingolipids and folate, and is often a hydrogen donor in enzymes, such as trypsin and chymotrypsin, playing a key role in their function as catalysts

Exact source: MP:0030690

Members (9):
Aldh1l1 Aldh7a1 Dao Naxd Pdxp Slc25a32 Slc38a4 Slc43a2 Srr
